# E2F4 (E2F transcription factor 4) (part 1 of 2)

Organism: Homo sapiens
Source: TFLink, small-scale evidence

Targets (307):
- OSR1 (odd-skipped related transcription factor 1): inferred by curator [TRED]; PMID 17202159
- MYT1: chromatin immunoprecipitation array, chromatin immunoprecipitation assay, inferred by curator [HTRI, ReMap, TRED]; PMID 17531812, 17202159, 29126285, 22900683
- SRPRA: chromatin immunoprecipitation assay, inferred by curator [GTRD, ORegAnno, PAZAR, ReMap, TRED]; PMID 29126285, 26578589, 18971253, 27924024, 17202159
- RIPK2: chromatin immunoprecipitation array, chromatin immunoprecipitation assay, inferred by curator [GTRD, HTRI, ORegAnno, PAZAR, ReMap, TRED]; PMID 29126285, 26578589, 18971253, 27924024, 17531812, 17202159 and 1 more
- COX7C (cytochrome c oxidase subunit 7C): chromatin immunoprecipitation assay, inferred by curator [GTRD, ReMap, TRED]; PMID 29126285, 27924024, 17202159
- PRKG2 (protein kinase cGMP-dependent 2): inferred by curator [TRED]; PMID 17202159
- CYP1B1: chromatin immunoprecipitation assay, inferred by curator [GTRD, TRED]; PMID 27924024, 17202159
- GABRA5: inferred by curator [TRED]; PMID 17202159
- PCNT (pericentrin): chromatin immunoprecipitation array, chromatin immunoprecipitation assay, inferred by curator [GTRD, HTRI, ORegAnno, PAZAR, ReMap, TRED]; PMID 29126285, 26578589, 18971253, 27924024, 17531812, 17202159 and 1 more
- SLCO4A1: chromatin immunoprecipitation assay, inferred by curator [GTRD, ORegAnno, PAZAR, ReMap, TRED]; PMID 29126285, 26578589, 18971253, 27924024, 17202159
- MT3: inferred by curator [TRED]; PMID 17202159
- PLSCR1: chromatin immunoprecipitation assay, inferred by curator [GTRD, ORegAnno, PAZAR, ReMap, TRED]; PMID 29126285, 26578589, 18971253, 27924024, 17202159
- COL4A1: chromatin immunoprecipitation assay, inferred by curator [ReMap, TRED]; PMID 29126285, 17202159
- CDKN2C: chromatin immunoprecipitation assay, inferred by curator [GTRD, ORegAnno, PAZAR, ReMap, TFactS_via_DoRothea]; PMID 29126285, 12077144, 26578589, 22761861, 18971253, 27924024
- RPS6: chromatin immunoprecipitation assay, inferred by curator [GTRD, ORegAnno, PAZAR, ReMap, TRED]; PMID 29126285, 26578589, 18971253, 27924024, 17202159
- MAPRE1: chromatin immunoprecipitation assay, inferred by curator [GTRD, ORegAnno, PAZAR, ReMap, TRED]; PMID 29126285, 26578589, 18971253, 27924024, 17202159
- MRPL12 (mitochondrial ribosomal protein L12): chromatin immunoprecipitation assay, inferred by curator [GTRD, ReMap, TRED]; PMID 29126285, 27924024, 17202159
- DPP4: inferred by curator [TRED]; PMID 17202159
- FEN1 (flap structure-specific endonuclease 1): chromatin immunoprecipitation array, chromatin immunoprecipitation assay, inferred by curator [GTRD, HTRI, ORegAnno, PAZAR, ReMap, TRED]; PMID 29126285, 26578589, 18971253, 27924024, 17531812, 17202159 and 1 more
- VARS2: chromatin immunoprecipitation assay, inferred by curator [GTRD, ORegAnno, PAZAR, ReMap, TRED]; PMID 29126285, 26578589, 18971253, 27924024, 17202159
- NXT1: chromatin immunoprecipitation assay, inferred by curator [GTRD, ORegAnno, PAZAR, ReMap, TRED]; PMID 29126285, 26578589, 18971253, 27924024, 17202159
- FBXO5: chromatin immunoprecipitation array, chromatin immunoprecipitation assay, inferred by curator [GTRD, HTRI, ORegAnno, PAZAR, ReMap, TFactS_via_DoRothea]; PMID 29126285, 18439978, 26578589, 22761861, 18971253, 27924024 and 2 more
- SLC25A14: chromatin immunoprecipitation array, chromatin immunoprecipitation assay, inferred by curator [GTRD, HTRI, ORegAnno, PAZAR, ReMap, TRED]; PMID 29126285, 26578589, 18971253, 27924024, 17531812, 17202159 and 1 more
- ACTR5: chromatin immunoprecipitation assay, inferred by curator [GTRD, ORegAnno, PAZAR, ReMap, TRED]; PMID 29126285, 26578589, 18971253, 27924024, 17202159
- SMC4: chromatin immunoprecipitation array, chromatin immunoprecipitation assay, inferred by curator [GTRD, HTRI, ORegAnno, PAZAR, ReMap, TRED]; PMID 29126285, 26578589, 18971253, 27924024, 17531812, 17202159 and 1 more
- SMARCB1 (SWI/SNF related BAF chromatin remodeling complex subunit B1): chromatin immunoprecipitation assay, inferred by curator [GTRD, ReMap, TRED]; PMID 29126285, 27924024, 17202159
- MCM6: chromatin immunoprecipitation assay, inferred by curator [GTRD, ORegAnno, PAZAR, ReMap, TRED]; PMID 29126285, 26578589, 18971253, 27924024, 17202159
- NDC80: chromatin immunoprecipitation array, chromatin immunoprecipitation assay, inferred by curator [GTRD, HTRI, ORegAnno, PAZAR, ReMap, TRED]; PMID 29126285, 26578589, 18971253, 27924024, 17531812, 17202159 and 1 more
- POLE2: chromatin immunoprecipitation array, chromatin immunoprecipitation assay, inferred by curator [GTRD, HTRI, ORegAnno, PAZAR, ReMap, TRED]; PMID 29126285, 26578589, 18971253, 27924024, 17531812, 17202159 and 1 more
- PLK1: chromatin immunoprecipitation array, chromatin immunoprecipitation assay, inferred by curator [GTRD, HTRI, ORegAnno, PAZAR, ReMap, TRED, TRRUST]; PMID 29126285, 26578589, 17981789, 18971253, 27924024, 17531812 and 3 more
- CDCA7: chromatin immunoprecipitation array, chromatin immunoprecipitation assay, inferred by curator [GTRD, HTRI, ORegAnno, PAZAR, ReMap, TFactS_via_DoRothea]; PMID 29126285, 26578589, 16580749, 22761861, 18971253, 27924024 and 2 more
- EIF2B2: chromatin immunoprecipitation assay, inferred by curator [GTRD, ORegAnno, PAZAR, ReMap, TRED]; PMID 29126285, 26578589, 18971253, 27924024, 17202159
- SPO11: chromatin immunoprecipitation assay, inferred by curator [GTRD, ReMap, TRED]; PMID 29126285, 27924024, 17202159
- PTTG1: chromatin immunoprecipitation array, chromatin immunoprecipitation assay, inferred by curator [GTRD, HTRI, ReMap, TRED]; PMID 29126285, 17531812, 27924024, 17202159, 22900683
- GJB2: inferred by curator [TRED]; PMID 17202159
- RFC4: chromatin immunoprecipitation array, chromatin immunoprecipitation assay, inferred by curator [GTRD, HTRI, ORegAnno, PAZAR, TRED]; PMID 26578589, 18971253, 27924024, 17531812, 17202159, 22900683
- CALB2: chromatin immunoprecipitation assay, inferred by curator [GTRD, ReMap, TRED]; PMID 29126285, 27924024, 17202159
- BUB3: chromatin immunoprecipitation array, chromatin immunoprecipitation assay, inferred by curator [GTRD, HTRI, ORegAnno, PAZAR, ReMap, TRED]; PMID 29126285, 26578589, 18971253, 27924024, 17531812, 17202159 and 1 more
- GRK3: chromatin immunoprecipitation assay, inferred by curator [GTRD, ReMap, TRED]; PMID 29126285, 27924024, 17202159
- KDM6A: chromatin immunoprecipitation assay, inferred by curator [GTRD, ORegAnno, PAZAR, ReMap, TRED]; PMID 29126285, 26578589, 18971253, 27924024, 17202159
- PWP2: inferred by curator [TRED]; PMID 17202159
- HMGB3: chromatin immunoprecipitation assay, inferred by curator [GTRD, ORegAnno, PAZAR, TRED]; PMID 17202159, 18971253, 27924024, 26578589
- ATN1: chromatin immunoprecipitation assay, inferred by curator [GTRD, ReMap, TRED]; PMID 29126285, 27924024, 17202159
- RPL23A: chromatin immunoprecipitation assay, inferred by curator [GTRD, ORegAnno, PAZAR, TRED]; PMID 17202159, 18971253, 27924024, 26578589
- MYCL: chromatin immunoprecipitation assay, inferred by curator [ORegAnno, PAZAR, ReMap, TRED]; PMID 29126285, 17202159, 18971253, 26578589
- PDE9A: inferred by curator [TRED]; PMID 17202159
- PPP1R3C: inferred by curator [TRED]; PMID 17202159
- HSPD1 (heat shock protein family D (Hsp60) member 1): chromatin immunoprecipitation assay, inferred by curator [GTRD, TRED]; PMID 27924024, 17202159
- NFE2L1: chromatin immunoprecipitation array, chromatin immunoprecipitation assay, inferred by curator [GTRD, HTRI, ORegAnno, PAZAR, ReMap, TRED]; PMID 29126285, 26578589, 18971253, 27924024, 17531812, 17202159 and 1 more
- TFRC: chromatin immunoprecipitation assay, inferred by curator [GTRD, ORegAnno, PAZAR, ReMap, TRED]; PMID 29126285, 26578589, 18971253, 27924024, 17202159
- CIB2: chromatin immunoprecipitation assay, inferred by curator [GTRD, ORegAnno, PAZAR, ReMap, TRED]; PMID 29126285, 26578589, 18971253, 27924024, 17202159
- SLC6A3: inferred by curator [TRED]; PMID 17202159
- MRPS6: chromatin immunoprecipitation assay, inferred by curator [GTRD, ReMap, TRED]; PMID 29126285, 27924024, 17202159
- POLD1: chromatin immunoprecipitation array, chromatin immunoprecipitation assay, inferred by curator [GTRD, HTRI, ORegAnno, PAZAR, ReMap, TFactS_via_DoRothea, TRED]; PMID 11799067, 29126285, 26578589, 22761861, 18971253, 27924024 and 3 more
- CBX5: chromatin immunoprecipitation array, chromatin immunoprecipitation assay, inferred by curator [GTRD, HTRI, ReMap, TRED]; PMID 29126285, 11799066, 27924024, 17531812, 17202159, 22900683
- GNAS (GNAS complex locus): chromatin immunoprecipitation assay, inferred by curator [GTRD, ORegAnno, PAZAR, TRED]; PMID 17202159, 18971253, 27924024, 26578589
- DONSON: chromatin immunoprecipitation assay, inferred by curator [GTRD, ORegAnno, ReMap]; PMID 22951020, 29126285, 27924024, 26578589
- ATM: chromatin immunoprecipitation assay, inferred by curator [GTRD, ReMap, TRED]; PMID 29126285, 27924024, 17202159
- NOL3: chromatin immunoprecipitation assay, inferred by curator [GTRD, ReMap, TRED]; PMID 29126285, 27924024, 17202159
- DUT: chromatin immunoprecipitation assay, inferred by curator [GTRD, ORegAnno, PAZAR, ReMap, TRED]; PMID 29126285, 26578589, 18971253, 27924024, 17202159
- CAV1: chromatin immunoprecipitation assay, inferred by curator [GTRD, ORegAnno, PAZAR, ReMap, TRED]; PMID 29126285, 26578589, 18971253, 27924024, 17202159
- RBL1: chromatin immunoprecipitation array, chromatin immunoprecipitation assay, inferred by curator [GTRD, HTRI, ORegAnno, PAZAR, ReMap, TRED]; PMID 29126285, 26578589, 18971253, 27924024, 17531812, 17202159 and 1 more
- MBP: inferred by curator [ORegAnno, PAZAR, TRED]; PMID 17202159, 18971253, 26578589
- F3: chromatin immunoprecipitation assay, inferred by curator [GTRD, ReMap, TRED]; PMID 29126285, 27924024, 17202159
- UNG: chromatin immunoprecipitation assay, inferred by curator [GTRD, ORegAnno, PAZAR, ReMap, TRED]; PMID 29126285, 26578589, 18971253, 27924024, 17202159
- ABCA1: inferred by curator [TRED]; PMID 17202159
- CDK1: chromatin immunoprecipitation array, chromatin immunoprecipitation assay, inferred by curator [GTRD, HTRI, ORegAnno, PAZAR, ReMap, TFactS_via_DoRothea, TRED]; PMID 11799067, 17671431, 29126285, 26578589, 22761861, 18971253 and 4 more
- POLD2: chromatin immunoprecipitation assay, inferred by curator [GTRD, ORegAnno, PAZAR, ReMap, TRED]; PMID 29126285, 26578589, 18971253, 27924024, 17202159
- CENPE: chromatin immunoprecipitation assay, inferred by curator [GTRD, ORegAnno, PAZAR, ReMap, TRED]; PMID 29126285, 26578589, 18971253, 27924024, 17202159
- E2F1: chromatin immunoprecipitation assay, inferred by curator [FANTOM4_via_DoRothEA, GTRD, HTRI, IntAct_via_DoRothEA, ORegAnno, PAZAR, ReMap, TFactS_via_DoRothea]; PMID 16179649, 29126285, 24234451, 26578589, 20211142, 14576826 and 5 more
- TFAM: chromatin immunoprecipitation assay, inferred by curator [GTRD, ORegAnno, PAZAR, TRED]; PMID 17202159, 18971253, 27924024, 26578589
- PIGQ: chromatin immunoprecipitation assay, inferred by curator [GTRD, ORegAnno, PAZAR, ReMap, TRED]; PMID 29126285, 26578589, 18971253, 27924024, 17202159
- CSF1: chromatin immunoprecipitation assay, inferred by curator [GTRD, TRED]; PMID 27924024, 17202159
- LTBP4: chromatin immunoprecipitation assay, inferred by curator [GTRD, ReMap, TRRUST]; PMID 23741501, 29087512, 29126285, 27924024
- SLC3A2: chromatin immunoprecipitation array, chromatin immunoprecipitation assay, inferred by curator [GTRD, HTRI, ReMap, TRED]; PMID 29126285, 17531812, 27924024, 17202159, 22900683
- DECR2: chromatin immunoprecipitation assay, inferred by curator [GTRD, ReMap, TRED]; PMID 29126285, 27924024, 17202159
- REL: chromatin immunoprecipitation assay, inferred by curator [GTRD, ORegAnno, PAZAR, ReMap, TRED]; PMID 29126285, 26578589, 18971253, 27924024, 17202159
- MTHFD1: chromatin immunoprecipitation array, chromatin immunoprecipitation assay, inferred by curator [GTRD, HTRI, ORegAnno, PAZAR, ReMap, TRED]; PMID 29126285, 26578589, 17531812, 11799066, 18971253, 27924024 and 2 more
- SFPQ: chromatin immunoprecipitation assay, inferred by curator [GTRD, ORegAnno, PAZAR, ReMap, TRED]; PMID 29126285, 26578589, 18971253, 27924024, 17202159
- PPARG: inferred by curator [TFactS_via_DoRothea, TRRUST]; PMID 22761861, 12110166, 29087512
- MCM10: chromatin immunoprecipitation assay, inferred by curator [GTRD, ORegAnno, PAZAR, ReMap, TRRUST]; PMID 15195143, 29126285, 26578589, 18971253, 27924024, 29087512
- CDC6: chromatin immunoprecipitation array, chromatin immunoprecipitation assay, inferred by curator [GTRD, HTRI, ORegAnno, PAZAR, ReMap, TFactS_via_DoRothea, TRED]; PMID 11799067, 17671431, 29126285, 26578589, 22761861, 18971253 and 4 more
- LIME1: inferred by curator [TRED]; PMID 17202159
- GADD45A: chromatin immunoprecipitation assay, inferred by curator [GTRD, ORegAnno, PAZAR, ReMap, TRED]; PMID 29126285, 26578589, 18971253, 27924024, 17202159
- VCP: inferred by curator [ORegAnno, PAZAR, TRED]; PMID 17202159, 18971253, 26578589
- CDCA4: chromatin immunoprecipitation assay, inferred by curator [GTRD, HTRI, ORegAnno, PAZAR, ReMap, TFactS_via_DoRothea]; PMID 16984923, 29126285, 26578589, 22761861, 18971253, 27924024 and 1 more
- SUV39H1 (SUV39H1 histone lysine methyltransferase): inferred by curator [ORegAnno, PAZAR, TRED]; PMID 17202159, 18971253, 26578589
- SEPTIN5: chromatin immunoprecipitation array, chromatin immunoprecipitation assay, inferred by curator [GTRD, HTRI, TRED]; PMID 17531812, 27924024, 17202159, 22900683
- CTH: chromatin immunoprecipitation assay, inferred by curator [GTRD, ORegAnno, PAZAR, ReMap, TRED]; PMID 29126285, 26578589, 18971253, 27924024, 17202159
- EIF4H (eukaryotic translation initiation factor 4H): chromatin immunoprecipitation assay, inferred by curator [GTRD, ORegAnno, PAZAR, ReMap, TRED]; PMID 29126285, 26578589, 18971253, 27924024, 17202159
- BCL11A: chromatin immunoprecipitation assay, inferred by curator [ORegAnno, PAZAR, ReMap, TRED]; PMID 29126285, 17202159, 18971253, 26578589
- APRT: chromatin immunoprecipitation assay, inferred by curator [GTRD, ORegAnno, PAZAR, ReMap, TRED]; PMID 29126285, 26578589, 18971253, 27924024, 17202159
- STMN1: chromatin immunoprecipitation array, chromatin immunoprecipitation assay, inferred by curator [GTRD, HTRI, ORegAnno, PAZAR, TRED]; PMID 26578589, 18971253, 27924024, 17531812, 17202159, 22900683
- NAP1L4: chromatin immunoprecipitation array, chromatin immunoprecipitation assay, inferred by curator [GTRD, HTRI, ORegAnno, PAZAR, ReMap, TRED]; PMID 29126285, 26578589, 18971253, 27924024, 17531812, 17202159 and 1 more
- CCNA2: chromatin immunoprecipitation array, chromatin immunoprecipitation assay, inferred by curator [GTRD, HTRI, IntAct_via_DoRothEA, ORegAnno, PAZAR, ReMap, TRED]; PMID 16179649, 29126285, 24234451, 26578589, 18971253, 27924024 and 3 more
- RABIF: chromatin immunoprecipitation assay, inferred by curator [GTRD, ORegAnno, PAZAR, ReMap, TRED]; PMID 29126285, 26578589, 18971253, 27924024, 17202159
- PRIM2 (DNA primase subunit 2): chromatin immunoprecipitation assay, inferred by curator [GTRD, ORegAnno, PAZAR, TRED]; PMID 17202159, 18971253, 27924024, 26578589
- METTL3: chromatin immunoprecipitation array, chromatin immunoprecipitation assay, inferred by curator [GTRD, HTRI, ORegAnno, PAZAR, ReMap, TRED]; PMID 29126285, 26578589, 18971253, 27924024, 17531812, 17202159 and 1 more
- BRD2: chromatin immunoprecipitation assay, inferred by curator [GTRD, ReMap, TRED]; PMID 29126285, 27924024, 17202159
- PKN2 (protein kinase N2): chromatin immunoprecipitation assay, inferred by curator [GTRD, ORegAnno, PAZAR, ReMap, TRED]; PMID 29126285, 26578589, 18971253, 27924024, 17202159
- ARHGDIG: chromatin immunoprecipitation assay, inferred by curator [ReMap, TRED]; PMID 29126285, 17202159
- CCNB1: chromatin immunoprecipitation array, chromatin immunoprecipitation assay, inferred by curator [GTRD, HTRI, ORegAnno, PAZAR, ReMap, TRRUST]; PMID 29126285, 22508987, 26578589, 18971253, 27924024, 17531812 and 2 more
- PPP2R2B: inferred by curator [TRED]; PMID 17202159
- DRG1 (developmentally regulated GTP binding protein 1): chromatin immunoprecipitation assay, inferred by curator [GTRD, ReMap, TRED]; PMID 29126285, 27924024, 17202159
- KHDRBS1: chromatin immunoprecipitation assay, inferred by curator [GTRD, ORegAnno, PAZAR, ReMap, TRED]; PMID 29126285, 26578589, 18971253, 27924024, 17202159
- CDT1: chromatin immunoprecipitation array, chromatin immunoprecipitation assay, inferred by curator [GTRD, HTRI, ORegAnno, PAZAR, ReMap, TFactS_via_DoRothea]; PMID 29126285, 14990995, 26578589, 22761861, 18971253, 27924024 and 2 more
- TBL2: chromatin immunoprecipitation assay, inferred by curator [GTRD, ReMap, TRED]; PMID 29126285, 27924024, 17202159
- GMNN: chromatin immunoprecipitation assay, inferred by curator [GTRD, ORegAnno, PAZAR, ReMap, TFactS_via_DoRothea]; PMID 29126285, 14990995, 26578589, 22761861, 18971253, 27924024
- KIF22: chromatin immunoprecipitation array, chromatin immunoprecipitation assay, inferred by curator [GTRD, HTRI, ReMap, TRED]; PMID 29126285, 17531812, 27924024, 17202159, 22900683
- ACTA1: inferred by curator [TRED]; PMID 17202159
- CUX1: chromatin immunoprecipitation array, chromatin immunoprecipitation assay, inferred by curator [GTRD, HTRI, PAZAR, ReMap, TRRUST]; PMID 29126285, 18347061, 18971253, 27924024, 17531812, 29087512 and 1 more
- ALDH5A1 (aldehyde dehydrogenase 5 family member A1): chromatin immunoprecipitation assay, inferred by curator [GTRD, ORegAnno, PAZAR, ReMap, TRED]; PMID 29126285, 26578589, 18971253, 27924024, 17202159
- THOP1 (thimet oligopeptidase 1): chromatin immunoprecipitation assay, inferred by curator [GTRD, ORegAnno, PAZAR, ReMap, TRED]; PMID 29126285, 26578589, 18971253, 27924024, 17202159
- CDC37L1 (cell division cycle 37 like 1, HSP90 cochaperone): chromatin immunoprecipitation assay, inferred by curator [GTRD, ORegAnno, PAZAR, ReMap, TRED]; PMID 29126285, 26578589, 18971253, 27924024, 17202159
- CHEK1: chromatin immunoprecipitation array, chromatin immunoprecipitation assay, inferred by curator [GTRD, HTRI, ORegAnno, PAZAR, TRED]; PMID 26578589, 18971253, 27924024, 17531812, 17202159, 22900683
- TSNAX: chromatin immunoprecipitation assay, inferred by curator [GTRD, ORegAnno, PAZAR, ReMap, TRED]; PMID 29126285, 26578589, 18971253, 27924024, 17202159
- PRKCSH: chromatin immunoprecipitation assay, inferred by curator [GTRD, ORegAnno, PAZAR, ReMap, TRED]; PMID 29126285, 26578589, 18971253, 27924024, 17202159
- S100A6: chromatin immunoprecipitation array, inferred by curator [HTRI, TRED]; PMID 17531812, 17202159, 22900683
- SP1: chromatin immunoprecipitation array, chromatin immunoprecipitation assay, inferred by curator [GTRD, HTRI, ORegAnno, PAZAR, ReMap, TRED]; PMID 29126285, 26578589, 18971253, 27924024, 17531812, 17202159 and 1 more
- NFYA: chromatin immunoprecipitation assay, inferred by curator [GTRD, ReMap, TRED]; PMID 29126285, 27924024, 17202159
- TTK: chromatin immunoprecipitation assay, inferred by curator [GTRD, HTRI, ORegAnno, PAZAR, TRED, TRRUST]; PMID 26578589, 17981789, 11799066, 18971253, 27924024, 17202159 and 2 more
- GPANK1: chromatin immunoprecipitation assay, inferred by curator [GTRD, ORegAnno, PAZAR, TRED]; PMID 17202159, 18971253, 27924024, 26578589
- CALR: chromatin immunoprecipitation assay, inferred by curator [GTRD, ORegAnno, PAZAR, ReMap, TRED]; PMID 29126285, 26578589, 18971253, 27924024, 17202159
- CDH13: inferred by curator [TRED]; PMID 17202159
- SKP1: chromatin immunoprecipitation assay, inferred by curator [ORegAnno, PAZAR, ReMap, TRED]; PMID 29126285, 17202159, 18971253, 26578589
- SS18L1: chromatin immunoprecipitation assay, inferred by curator [GTRD, ORegAnno, PAZAR, ReMap, TRED]; PMID 29126285, 26578589, 18971253, 27924024, 17202159
- E2F8: chromatin immunoprecipitation assay, inferred by curator [GTRD, IntAct_via_DoRothEA, ORegAnno, PAZAR, ReMap]; PMID 29126285, 16179649, 24234451, 26578589, 18971253, 27924024
- GINM1: chromatin immunoprecipitation assay, inferred by curator [GTRD, ReMap, TRED]; PMID 29126285, 27924024, 17202159
- TRAF2: chromatin immunoprecipitation assay, inferred by curator [GTRD, ORegAnno, PAZAR, TRED]; PMID 17202159, 18971253, 27924024, 26578589
- H2BC21: chromatin immunoprecipitation assay, inferred by curator [GTRD, ORegAnno, PAZAR, ReMap, TRED]; PMID 29126285, 26578589, 18971253, 27924024, 17202159
- HAGHL: chromatin immunoprecipitation assay, inferred by curator [GTRD, ORegAnno, PAZAR, ReMap, TRED]; PMID 29126285, 26578589, 18971253, 27924024, 17202159
- H2AZ1: chromatin immunoprecipitation assay, inferred by curator [GTRD, ORegAnno, PAZAR, ReMap, TRED]; PMID 29126285, 26578589, 18971253, 27924024, 17202159
- DHFR: chromatin immunoprecipitation assay, inferred by curator [GTRD, ORegAnno, PAZAR, ReMap, TRED]; PMID 29126285, 26578589, 18971253, 27924024, 17202159
- MSH2: chromatin immunoprecipitation assay, inferred by curator [GTRD, ORegAnno, PAZAR, ReMap, TRED]; PMID 29126285, 26578589, 18971253, 27924024, 17202159
- TEAD4: chromatin immunoprecipitation array, chromatin immunoprecipitation assay, inferred by curator [GTRD, HTRI, ReMap, TRED]; PMID 29126285, 17531812, 27924024, 17202159, 22900683
- G6PD: chromatin immunoprecipitation assay, inferred by curator [GTRD, ReMap, TRED]; PMID 29126285, 27924024, 17202159
- CCDC78: chromatin immunoprecipitation assay, inferred by curator [ReMap, TRED]; PMID 29126285, 17202159
- CSE1L: chromatin immunoprecipitation assay, inferred by curator [GTRD, ORegAnno, PAZAR, ReMap, TRED]; PMID 29126285, 26578589, 18971253, 27924024, 17202159
- LIN54: chromatin immunoprecipitation assay, inferred by curator [GTRD, ORegAnno, PAZAR, ReMap, TRRUST]; PMID 19725879, 29126285, 26578589, 18971253, 27924024, 29087512
- DMRT1: inferred by curator [TRED]; PMID 17202159
- SUZ12: chromatin immunoprecipitation array, chromatin immunoprecipitation assay, inferred by curator [GTRD, HTRI, ORegAnno, PAZAR, ReMap, TRED]; PMID 29126285, 26578589, 18971253, 27924024, 17531812, 17202159 and 1 more
- H3C1;H3C2;H3C3;H3C4;H3C6;H3C7;H3C8;H3C10;H3C11;H3C12: chromatin immunoprecipitation assay, inferred by curator [GTRD, HTRI, PAZAR, ReMap]; PMID 29126285, 18971253, 27924024, 11799066, 22900683
- STAM: chromatin immunoprecipitation assay, inferred by curator [GTRD, ORegAnno, PAZAR, ReMap, TRED]; PMID 29126285, 26578589, 18971253, 27924024, 17202159
- NKTR: chromatin immunoprecipitation assay, inferred by curator [GTRD, ReMap, TRED]; PMID 29126285, 27924024, 17202159
- GYPC: chromatin immunoprecipitation assay, inferred by curator [ReMap, TRED]; PMID 29126285, 17202159
- CSTF1: chromatin immunoprecipitation array, chromatin immunoprecipitation assay, inferred by curator [GTRD, HTRI, ReMap, TRED]; PMID 29126285, 17531812, 27924024, 17202159, 22900683
- TK1: chromatin immunoprecipitation array, chromatin immunoprecipitation assay, inferred by curator [GTRD, HTRI, ORegAnno, PAZAR, ReMap, TFactS_via_DoRothea, TRED]; PMID 11799067, 29126285, 26578589, 22761861, 18971253, 27924024 and 3 more
- CDK2: chromatin immunoprecipitation array, chromatin immunoprecipitation assay, inferred by curator [GTRD, HTRI, ORegAnno, PAZAR, ReMap, TRED, TRRUST]; PMID 22447046, 29126285, 26578589, 18971253, 27924024, 17531812 and 3 more
- RB1: chromatin immunoprecipitation array, chromatin immunoprecipitation assay, inferred by curator [GTRD, HTRI, ORegAnno, PAZAR, ReMap, TRED]; PMID 29126285, 26578589, 18971253, 27924024, 17531812, 17202159 and 1 more
- MKI67: chromatin immunoprecipitation array, chromatin immunoprecipitation assay, inferred by curator [GTRD, HTRI, ORegAnno, PAZAR, ReMap, TRED]; PMID 29126285, 26578589, 18971253, 27924024, 17531812, 17202159 and 1 more
- CKS1B: chromatin immunoprecipitation assay, inferred by curator [GTRD, ReMap, TRED]; PMID 29126285, 27924024, 17202159
- TSPY2: chromatin immunoprecipitation array, inferred by curator [HTRI, TRED]; PMID 17531812, 17202159, 22900683
- MIMS2: chromatin immunoprecipitation assay, inferred by curator [GTRD, ORegAnno, PAZAR, ReMap, TRED]; PMID 29126285, 26578589, 18971253, 27924024, 17202159
- GLUD1: chromatin immunoprecipitation array, chromatin immunoprecipitation assay, inferred by curator [GTRD, HTRI, ReMap, TRED]; PMID 29126285, 17531812, 27924024, 17202159, 22900683
- FANCC: chromatin immunoprecipitation assay, inferred by curator [GTRD, ORegAnno, PAZAR, ReMap, TRED]; PMID 29126285, 26578589, 18971253, 27924024, 17202159
- ZFP36L1: chromatin immunoprecipitation array, chromatin immunoprecipitation assay, inferred by curator [GTRD, HTRI, ORegAnno, PAZAR, ReMap, TRED]; PMID 29126285, 26578589, 18971253, 27924024, 17531812, 17202159 and 1 more
